Organism: Homo sapiens
Source: GenCC gene-disease validity submissions

Genes (2):
- MPZ (myelin protein zero): supportive (autosomal dominant, Orphanet) PMID:10553995
- PMP22 (peripheral myelin protein 22): supportive (autosomal dominant, Orphanet) PMID:9543325 PMID:18592125

Disease: Roussy-Levy syndrome
Identifier: MONDO:0008392
